Organism: Rattus norvegicus
Source: Gene Ontology annotations
Aspect: biological process
Evidence codes: IEA electronic annotation; ISO sequence orthology

Genes annotated directly (1):
- Cxcl10 (C-X-C motif chemokine ligand 10): involved in, IEA; ISO

Shown not to apply (1):
- Lgals5 (galectin 5): involved in, ISO

Further genes annotated to more specific terms (14):
- Adam10 (ADAM metallopeptidase domain 10)
- Adam17 (ADAM metallopeptidase domain 17)
- Ccl21 (C-C motif chemokine ligand 21)
- Ccl27 (C-C motif chemokine ligand 27)
- Ccl5 (C-C motif chemokine ligand 5)
- Ccr2 (C-C motif chemokine receptor 2)
- Cxcl13 (C-X-C motif chemokine ligand 13)
- Oxsr1 (oxidative stress responsive kinase 1)
- Stk39 (serine threonine kinase 39)
- Tmem102 (transmembrane protein 102)
- Tnfsf14 (TNF superfamily member 14)
- Wnk1 (WNK lysine deficient protein kinase 1)
- Wnt5a (Wnt family member 5A)
- Xcl1 (X-C motif chemokine ligand 1)

GO term: regulation of T cell chemotaxis
Any process that modulates the rate, frequency or extent of T cell chemotaxis. T cell chemotaxis is the directed movement of a T cell in response to an external stimulus.
Identifier: GO:0010819
Parent terms: is a regulation of lymphocyte chemotaxis; is a regulation of T cell migration
Regulates: regulates T cell chemotaxis
Child terms with annotated genes: positive regulation of T cell chemotaxis (14)
